# C4orf46

Organism: Homo sapiens
Source: miEAA, miRTarBase mature

microRNAs (4):
- hsa-miR-7-2-3p
- hsa-miR-5688
- hsa-miR-7-1-3p
- hsa-miR-495-3p
